Organism: Drosophila melanogaster
Source: TargetScan Fly 7.2
Method: predicted from conserved seed matches in 3' UTRs; 8mer sites are usually the strongest, then 7mer-m8 and 7mer-A1

Predicted targets whose best site is 7mer-a1 (4):
CG42260, CG7058, nAChRalpha5, CG7457

Predicted targets whose best site is 7mer-m8 (6):
Bicra, Dop1R2, Ktl, otp, tacc, tamo

Predicted targets whose best site is 8mer (11):
- gogo (golden goal)
- CG43707 (uncharacterized protein)
- CG13375 (uncharacterized protein)
- CG17985 (uncharacterized protein)
- CG2120 (uncharacterized protein)
- Bsg (Basigin)
- Rpp21 (Ribonuclease P/MRP subunit p21)
- Drep2 (DNA fragmentation factor-related protein 2)
- AGO1 (Argonaute-1)
- CG11000 (uncharacterized protein)
- E(Pc) (Enhancer of Polycomb)

microRNA family: miR-100-5p
